Organism: Caenorhabditis elegans
Source: Alliance of Genome Resources curated wild-type expression

Genes expressed here (9):
- dpy-31 (Zinc metalloproteinase dpy-31): (Nematoda Life Stage, in situ reporter) PMID:20109220
- ets-4 (Transcription factor ets-4): (Nematoda Life Stage, in situ reporter) PMID:11175356
- inx-12 (Innexin-12): (Nematoda Life Stage, in situ reporter) PMID:19621339
- inx-13 (Innexin): (Nematoda Life Stage, in situ reporter) PMID:19621339
- inx-5 (Innexin-5): (Nematoda Life Stage, in situ reporter) PMID:19621339
- itx-1 (InTestinal NeureXin-like): (Nematoda Life Stage, in situ reporter) PMID:21055481
- pdfr-1 (Calcitonin receptor-like protein 1): (Nematoda Life Stage, in situ reporter) PMID:23143519
- ptr-10 (SSD domain-containing protein): (Nematoda Life Stage, in situ reporter) PMID:18508862
- unc-7 (Innexin;Innexin unc-7): (Nematoda Life Stage, in situ reporter) PMID:19621339

Structure: OLLsoL
Lateral outer labial socket
Identifier: WBbt:0004441
Parent terms: is a OL socket cell; part of anterior ganglion (post); part of OL lateral left sensillum
